Organism: Mus musculus
Source: Gene Ontology annotations
Aspect: molecular function
Evidence codes: IBA biological aspect of ancestor; IDA direct assay; ISO sequence orthology

Genes annotated directly (1):
- Slc5a10 (solute carrier family 5 (sodium/glucose cotransporter), member 10): enables, IDA PMID:23451068; IBA; ISO

GO term: fructose:sodium symporter activity
Enables the transfer of a solute or solutes from one side of a membrane to the other according to the reaction: D-fructose(out) + Na+(out) = D-fructose(in) + Na+(in).
Identifier: GO:0140930
Parent terms: is a fructose transmembrane transporter activity; is a carbohydrate:monoatomic cation symporter activity; is a solute:sodium symporter activity
